Organism: Candida tropicalis MYA-3404
Source: Gene Ontology annotations
Aspect: molecular function
Evidence codes: IEA electronic annotation

Genes annotated directly (2):
- GPH1: enables, IEA
- MEU1: enables, IEA

GO term: 1,4-alpha-oligoglucan phosphorylase activity
Catalysis of the reaction: 1,4-alpha-D-glucosyl(n) + phosphate = 1,4-alpha-D-glucosyl(n-1) + alpha-D-glucose 1-phosphate.
Identifier: GO:0004645
Parent terms: is a hexosyltransferase activity
Child terms with annotated genes: glycogen phosphorylase activity (1)
